GO term: regulation of mRNA stability involved in cellular response to UV
Species: Mus musculus
Database: Gene Ontology annotations
Description: Any regulation of mRNA stability that is involved in cellular response to UV.
Identifier: GO:1902629
Synonyms: regulation of mRNA stability involved in cellular response to ultraviolet light stimulus; regulation of mRNA stability involved in cellular response to ultraviolet radiation stimulus; regulation of mRNA stability involved in cellular response to UV light stimulus; regulation of mRNA stability involved in cellular response to UV radiation stimulus
Parent terms: is a regulation of mRNA stability; part of cellular response to UV
Aspect: biological process
Evidence codes: IEA electronic annotation; ISO sequence orthology

Genes annotated directly (1):
- Npm1 (nucleophosmin 1): involved in, IEA; ISO
